microRNA set: lymph circulation (GO:0003017)
Species: Mus musculus
Database: miEAA, GO Annotations indirect mature

microRNAs (5):
- mmu-miR-15a-5p
- mmu-miR-17-5p
- mmu-miR-19b-3p
- mmu-miR-301b-3p
- mmu-miR-324-3p
